5S rRNA binding (GO:0008097)
Rattus norvegicus, miEAA, GO Annotations indirect mature

microRNAs (1):
rno-miR-141-3p
